PGR (progesterone receptor)
Homo sapiens, ChIP-Atlas target genes

Method: ChIP-seq peaks within 5 kb of the transcription start site, averaged over public experiments; at most 1,000 genes are listed

Genes ranked by mean peak score (1000):
RFESD, HAPLN2, NFKBIA, PXMP4, SMARCD2, FKBP5, SLC19A2, PARN, BFAR, GREB1, PACSIN1, SSBP2, BCAR3, RTL10, GNB1L, AGR3, FAM107B, ST6GALNAC1, ARPIN-AP3S2, ARPIN, TMEM63C, CALML5, NACA, TMEM129, TACC3,
KANK1, ANO6, EHF, PHACTR4, PLEKHG2, TIPARP, DECR1, RPH3AL, ACOT6, ZNF341, PER2, LRRC31, AP3D1, SUN2, PER1, BIRC5, ACSL1, ZFAND5, SLC29A2, ADAMTS8, SPIDR, BASP1, ATP10A, OPLAH, RAB4A,
ATP1A4, ATP1A1, ZFP36, OTOS, COPS9, LDLRAD4, DTX2, DGLUCY, CAP2, ARMC12, POLG, ARSG, MTRNR2L8, MTMR4, NFIB, LTA4H, ACBD7, TBC1D14, SPATA33, ELN, KRT37, CORO6, PRDM1, IL20RA, IGF1,
PGCKA1, VCF1, ADISSP, MPHOSPH10, MCEE, MBOAT2, STPG1, NIPAL3, ATOSA, DAAM1, CITED2, STOM, NCALD, GRHL2, L3HYPDH, JKAMP, ZNF624, NAPA, SIRT2, NFKBIB, FREM2, PRR15L, NEBL, ZNF784, KCTD3,
B4GALT1, DDR1, TM2D2, ADAM9, CTDSPL, ESRRA, NOL3, POLR3E, HDAC11, MARVELD3, RUVBL2, GYS1, COPRS, NIBAN2, CUEDC1, ILF2, ATP8B3, BMF, ADNP, KAT8, SNX33, INIP, ACTRT3, NWD1, MYNN,
PDCD6, MRAS, CDK14, PGP, BRICD5, RCAN1, ARHGAP8, TCAF2, SGK3, NXNL2, PHF19, CA14, HILPDA, GASK1B, MIDEAS, SLC25A25, KIAA0930, SLC5A6, ATRAID, FGD4, SNX8, ECE1, CAPN7, BTG1, MMP25,
GOT1, PSMB2, GAA, SPRTN, EXOC8, HSPA6, PATZ1, ACOT2, COX20, BCAS4, ZNF287, S100A10, RXRA, PARVA, DNPEP, S100A13, CHTOP, BLNK, KNL1, PMVK, EGFR, PSCA, SLC2A10, URB2, TAF5L,
CFAP418, HFE, RNF14, MAPRE3, POGLUT3, CHCHD5, CLDN9, RBBP7, TIGD6, HMGXB3, PSMA3, NCOA7, IFRD1, DNAJB4, GPBP1, RAB11FIP1, FUNDC1, RNF24, THBS1, TMEM94, LRRC42, IFT25, RAB11A, CHD1L, FBXO31,
SACM1L, MTRNR2L2, MSH3, DHFR, MTMR9, RHPN1, AZGP1, CFAP20, KREMEN1, IMPDH1, PPP6R3, NET1, SLC7A8, ANKK1, NANOGP8, RAPGEF3, SASH1, KANSL1L, OLFML3, UBE2E2, SCD, C14orf180, SELENOS, WDR74, GINS2,
POLR2J3, KCNG1, CBFA2T3, TPD52L1, MBNL1, RIC1, ZBTB38, ELF1, AK4, PNPLA2, SERPINA6, CTF1, BCL7C, SERPINA1, LUC7L2, CYP27A1, POLR2J2, ANKRD17, GRB2, METTL26, NDUFS3, KBTBD4, TTC39A, ARL14, BCAN,
GSE1, PLCE1, PRLR, GATAD2A, GIPC1, PRMT5, SLC26A1, CASTOR1, ELAPOR1, CDKN1A, ZMYM4, RNF139, FCHSD2, PLXNB2, DIXDC1, CCND3, GAB2, TAF8, TMEM210, LRRC26, TNIP1, B3GALNT2, SQSTM1, REXO5, ERI2,
SPAG4, SLC41A2, VPS9D1, LIPH, SYT2, GPR176, RABGAP1L, CLN3, APOBR, ZNF839, TIA1, BCL2L13, DUX4, BRMS1, B4GAT1, MIS18BP1, KLF9, CRY2, DENND10, CAMKK2, CLPSL1, CRYM, MED30, TADA2B, CFAP184,
YY1AP1, DPP3, FMC1-LUC7L2, FMC1, CCR7, ADAM30, SHLD2, GLUD1, NAP1L4, AMBP, RGS10, SPRYD3, KIAA0232, SEC22C, MPP3, MAGI1, NKTR, TAX1BP3, EMC6, NDUFS1, CMYA5, FAM151B, ARHGAP27, PACSIN3, KRTAP3-1,
C13orf46, TRMT61A, PLAUR, MTRNR2L1, NPR2, ACTR3, PIK3R2, CYTH1, HSPA12A, DPP9, ENO4, CD9, LTBR, NDST1, MED23, MICAL2, CD55, BAIAP2, ULK1, ACTB, TRIM7, SLC22A5, PPM1B, TRIM14, CYRIB,
FMN1, MCCC1, FJX1, DCST1, MAT2A, WEE1, CKB, DCST2, PPEF1, SMPDL3B, SLC15A4, TRPV4, GPD1L, SCNN1A, CA6, TSPAN3, PBLD, HNRNPH3, SERINC3, PGC, SRP9, TCAP, PNMT, GSR, FRAT2,
ORMDL3, TMEM91, TRMT112, PRDX5, NDUFS7, ANKRD63, RS1, BFSP1, F2, BMPR1B, ELOVL1, H1-3, DDX39B, WASHC4, EGF, RAPGEF6, MS4A15, ITPKC, COQ8B, ADSS1, PLXDC1, CST3, ANKRD22, GPR146, TPD52,
TLE3, P2RY6, H4C8, EDARADD, LCN12, SCML1, WNT2B, ADGRF1, SLC44A2, ZNF217, DIDO1, LIMK2, ZNF26, TP53I3, FCRLB, ADD3, GSTP1, PPL, PLA2G6, COX7A2L, KRT24, ETNK2, DAZAP1, AP1B1, CHD9,
KIT, STING1, MYLK4, ATAT1, FRG2C, CXXC5, PAK4, VDAC1, ACBD5, CCDC107, MED13L, LIMCH1, H3-3B, NECAB3, FRG2, ALDOA, SP2, GSG1, PTP4A2, TPM1, KRT4, CFLAR, KLHL38, TRIM52, BORCS6,
PLIN3, GGCT, NR2F2, TPCN1, ACTL10, SCAMP2, ZNF57, INPP4B, FRK, LMO7, MAPK15, NUP153, CD82, GAMT, INHBB, NCOA5, UBC, PKD1L1, PAXX, CLIC3, CEBPD, GBA1, LDHA, GRIK3, EEF1B2,
KCNE2, ATP13A2, KRTAP9-6, CNOT12, KDM3A, SATB1, TNS3, TMEM139, CASP2, RCL1, IL27, RHOH, ARHGAP32, TNRC6B, STAT1, POC5, TACR2, DSTN, GOLPH3, TMEM256, NLGN2, PRR15, PDHA1, IL6ST, DUSP14,
PARP16, ATXN7L1, FZD1, NFIA, INTS1, PMPCA, ENTR1, ALDH3B2, ACOT7, ERN1, PDE4D, AHI1, CEACAM3, RHOBTB2, HIF3A, ZC3H18, SP110, CPNE7, PTPA, CRAT, C5orf46, TRIM17, JADE2, H3-4, TNRC18,
HES7, DBI, CA12, C2orf76, SNIP1, DNALI1, LMAN1L, RNF130, ADARB1, TNIP2, TNFRSF13B, OCLN, CDC42EP4, OTOR, TRIM59, GGA2, NDFIP2, TP53I11, KDM4B, MTF1, TMEM38B, TOR1AIP2, BCL2L1, WBP4, FAP,
ALOX15B, CYFIP2, NRAP, STARD13, SPATC1L, PTGES, FTH1, PIM2, MB, NSMCE1, LARP1, PGAP6, SLC43A3, COL23A1, ATF6, GRHL1, GSTA4, ARHGEF38, PIEZO1, C4orf51, RPS29, CAST, KAT6B, PCGF2, VEZF1,
NYX, IFT56, DUSP1, NRTN, ACER2, KLHL7, LHX1, MAPRE2, DDB2, VDR, CRKL, RIT1, SETD7, USP54, TPRA1, ALOXE3, SHF, PRSS27, AP3S1, PLEKHG6, USP39, C2orf68, BCAR1, SCRN1, FUNDC2,
F8, ZMYND11, RASAL1, STK24, KLF15, RPS6KA1, UCK1, PHF8, KMO, CLEC4OP, CRACR2B, ZNF737, PTK6, MT1X, SYBU, DNASE2B, HDHD3, IL12A, CDADC1, HOXB2, LOC100129484, MTIF2, UBQLN4, RP1, BDKRB1,
SGSM2, SOD3, TNFSF13, SENP3, SULT2B1, SOS1, KIF16B, GRAMD2B, SNAI1, SEMA4B, MIOS, VASP, AKNA, CCDC200, CYP3A43, C8G, GPR153, PRKAB2, ARHGAP40, JPH2, MEST, NRSN2, S100P, DEFB132, TMEM259,
SMIM34, ELK1, SYPL1, ZC3H7A, CD151, ALPL, CTBP2, TMEM265, RAPGEFL1, TUBA3E, PRPF38B, UBALD1, TCEA3, AK7, DCTN4, COMT, IGFBP1, IKBKG, LNX1, PLEC, NUSAP1, PARP10, GRINA, FBRSL1, PKN1,
NINJ1, RARA, AMN1, GZF1, AFF3, TXNIP, ANK3, IQCE, BRAT1, TAF1D, BKGD, MIEF2, FLII, NQO2, C4BPB, BTC, ECI1, GPATCH8, ANKRD28, TACC2, FAM174B, ICA1L, DCT, FAM53B, TYK2,
AUTS2, SOD2, HSPA4, P4HA2, TRIM5, TRIM22, MAP3K3, DHCR24, SCGB3A1, KRT7, ADCY10, OIP5, SMYD3, WTAP, PLIN2, MYO1B, ZNF579, ZNF703, EFNA1, MMP17, SNX20, TSKU, AVPI1, FAM110B, NMT2,
CHN2, CNN2, NPHP3, SYVN1, FAM25G, FAM25C, PRDX6, RANBP17, TXNRD1, H3C3, H2BC3, P3H2, ST6GAL1, TBL1X, HLA-DMA, CLDN8, SLC49A3, ARHGEF18, PSMA6, APP, TRIOBP, PLEKHF1, HSD17B2, KLF11, ZNF527,
ANXA8L1, B3GAT1, DAB2IP, ANKRD35, SCUBE2, BBS1, PPP2R5E, N4BP2, CCN5, CIMIP5, SKIL, SPMIP10, RALBP1, LASP1, GSK3A, RPS6KA5, CACNG4, TMEM92, PRSS41, MAD2L1BP, CACUL1, CCR6, UTP11, ELL2, ZNF582,
ZHX3, GTPBP2, RABEP1, TLCD4-RWDD3, TLCD4, ETFDH, C4orf46, SIRT3, PSMD13, EVA1C, NUPR1, RBM47, SPECC1L, CSPP1, NMT1, DCAKD, HNF4G, ABLIM1, CLDN12, NCOA3, KLC1, MAMDC2, MTCL1, ECI2, TTC39C,
PISD, RRM2B, BCOR, SRSF10, RNASE4, ANG, SPINK13, ANXA2, RERG, KMT5A, SRD5A1, VCL, SMYD2, UBXN1, RNASET2, CMBL, PDIA5, GPSM2, OR7C1, OR7A5, SHOC1, NELFCD, ABCC11, MS4A7, CIART,
POU2AF3, DHX8, DNAJA2, PRRC2B, LRP2BP, USP11, TMEM204, ZNF83, ART4, EXPH5, MSRB1, ECH1, PUM2, TUBA3D, HDHD5, DKK1, TMEM68, TGS1, UBXN6, STAT3, ZNF681, RPSA2, SMARCC2, ABCA4, SLC25A33,
FRMPD1, MORN3, BCL6, CBR1, MLLT11, CDC42SE1, HMGN4, ATP6V0E1, HELZ, SH2D6, ZFP36L1, GALK1, PLAAT4, G6PD, ZMYND8, PHF14, CPT2, RNF224, CYSRT1, MRPS10, FBXO32, SREBF1, MTCH2, ESR1, CD46,
FARSA, CALR, VRK2, PDK4, HACD3, ARX, CEP97, TTYH3, FHL3, CAVIN2, TNK2, FKBP4, MT2A, DUSP6, MND1, SH3BP4, CTSH, SLC47A1, PRRC1, BRD2, RERE, SLC6A19, ZNF22, LIMD1, PTPN14,
PPP1R14D, SLC34A3, TGIF1, TUSC1, PKP1, VPS13B, ANO3, ERF, CLPTM1, TAP1, PSMB9, COMMD2, SLC25A29, PHF7, BAP1, DPYSL3, TRIM11, EFCAB12, CREM, ANKRD2, TMEM268, SLC50A1, GPRC5C, SORL1, RIOK1,
CAGE1, CRNN, NBL1, GLUL, S100A11, VPS11, STX18, KRT8, CITED4, QSOX1, HOMER1, HSD11B2, MBNL2, ZNF750, LSM4, RNF223, EPHA8, CIB2, BRD3, SPRING1, RNFT2, ACBD6, AGPS, B3GAT3, DLX1,
FAM111A, NUDT9, MOGS, CHMP6, ZNF563, GRHPR, RGPD1, COQ5, RPTOR, TRABD, PRELID2, SWI5, GOLGA2, CCDC86, ZNG1E, SEMA3F, PPP2CB, C6orf132, TTLL12, HMGCR, PPM1A, CSRP1, KLF7, TPST2, RGPD2,
OSGIN1, WSB1, SEC14L1, IRF2BPL, SIRT4, PRPF39, TACC1, TLR5, HERC3, LIN54, CYP51A1, ZNF644, C1RL, SHC1, CKS1B, ESRP2, TLE1, S1PR5, DDX41, CSF3R, ZBTB43, OGDH, CNOT2, FAU, ZMYND19
